Brody myopathy
Danio rerio, Alliance of Genome Resources disease annotations

A neuromuscular disease is characterized by difficulty relaxing muscles and muscle stiffness following exercise or other strenuous activity and is located in skeletal muscles.

Identifier: DOID:0050692
Synonyms: autosomal recessive Brody myopathy; Brody disease
Parent terms: is a atrophic muscular disease
Evidence codes: IEA electronic annotation; TAS traceable author statement

Associated genes (3):
- atp2a1 (ATPase sarcoplasmic/endoplasmic reticulum Ca2+ transporting 1): implicated, TAS (tq206) PMID:15469975; TAS (mi289a) PMID:15469975; TAS (mi25i) PMID:15469975 | implicated via orthology, IEA based on ATP2A1 (Hsa), SERCA (Dme)
- atp2a2a (ATPase sarcoplasmic/endoplasmic reticulum Ca2+ transporting 2a): implicated via orthology, IEA based on SERCA (Dme)
- si:dkey-28b4.8 (si:dkey-28b4.8): implicated via orthology, IEA based on SERCA (Dme)
